Compound: MEPTAZINOL
Species: Homo sapiens
Database: Probes & Drugs

Targets (6):
- ACHE (acetylcholinesterase (Yt blood group)): biochemical pActivity 5.26
- BCHE (butyrylcholinesterase): inhibitor; biochemical pActivity 4.82
- CHRM2 (cholinergic receptor muscarinic 2): biochemical pActivity 4.68
- OPRM1 (opioid receptor mu 1): partial agonist; biochemical pActivity 7.5; drug target
- SLC22A1 (solute carrier family 22 member 1): cellular pActivity 4.72
- SLC6A4 (solute carrier family 6 member 4): biochemical pActivity 4.87
